Gene list: PMC4251064 F2
Species: Homo sapiens
Database: Enrichr library PFOCR Pathways 2023
Study: PMC4251064
Set type: genes read from a pathway figure of a published paper
Resource: https://pfocr.wikipathways.org/

Genes (12):
E2F1 E2F2 E2F3 E2F4 E2F5 E2F6 HDAC1 SIN3A TP63 TP73 TRP63 TRP73
